# KEGG_ECM_RECEPTOR_INTERACTION

Organism: Homo sapiens
Source: MSigDB 2026.2.Hs, KEGG legacy pathways

ECM-receptor interaction. The extracellular matrix (ECM) consists of a complex mixture of structural and functional macromolecules and serves an important role in tissue and organ morphogenesis and in the maintenance of cell and tissue structure and function. Specific interactions between cells and the ECM are mediated by transmembrane molecules, mainly integrins and perhaps also proteoglycans, CD36, or other cell-surface-associated components. These interactions lead to a direct or indirect control of cellular activities such as adhesion, migration, differentiation, proliferation, and apoptosis. In addition, integrins function as mechanoreceptors and provide a force-transmitting physical link between the ECM and the cytoskeleton. Integrins are a family of glycosylated, heterodimeric transmembrane adhesion receptors that consist of noncovalently bound alpha- and beta-subunits.

Members (84):
- ITGA11 (integrin subunit alpha 11)
- COL4A2 (collagen type IV alpha 2 chain)
- ITGA9 (integrin subunit alpha 9)
- LAMB1 (laminin subunit beta 1)
- LAMA2 (laminin subunit alpha 2)
- LAMB4 (laminin subunit beta 4)
- ITGA2 (integrin subunit alpha 2)
- ITGB5 (integrin subunit beta 5)
- ITGB3 (integrin subunit beta 3)
- GP6 (glycoprotein VI platelet)
- ITGA8 (integrin subunit alpha 8)
- CD36 (CD36 molecule (CD36 blood group))
- GP1BB (glycoprotein Ib platelet subunit beta)
- LAMC3 (laminin subunit gamma 3)
- ITGB8 (integrin subunit beta 8)
- SDC1 (syndecan 1)
- ITGA3 (integrin subunit alpha 3)
- THBS4 (thrombospondin 4)
- THBS1 (thrombospondin 1)
- COL6A1 (collagen type VI alpha 1 chain)
- COMP (cartilage oligomeric matrix protein)
- TNR (tenascin R)
- SDC2 (syndecan 2)
- ITGA7 (integrin subunit alpha 7)
- SDC4 (syndecan 4)
- SDC3 (syndecan 3)
- COL11A2 (collagen type XI alpha 2 chain)
- COL1A2 (collagen type I alpha 2 chain)
- ITGA10 (integrin subunit alpha 10)
- ITGA1 (integrin subunit alpha 1)
- LAMC1 (laminin subunit gamma 1)
- RELN (reelin)
- ITGB1 (integrin subunit beta 1)
- SV2B (synaptic vesicle glycoprotein 2B)
- COL5A1 (collagen type V alpha 1 chain)
- SV2A (synaptic vesicle glycoprotein 2A)
- COL6A6 (collagen type VI alpha 6 chain)
- LAMA3 (laminin subunit alpha 3)
- DAG1 (dystroglycan 1)
- GP1BA (glycoprotein Ib platelet subunit alpha)
- LAMA5 (laminin subunit alpha 5)
- COL1A1 (collagen type I alpha 1 chain)
- ITGB6 (integrin subunit beta 6)
- COL6A3 (collagen type VI alpha 3 chain)
- VTN (vitronectin)
- AGRN (agrin)
- VWF (von Willebrand factor)
- COL3A1 (collagen type III alpha 1 chain)
- HSPG2 (heparan sulfate proteoglycan 2)
- ITGB7 (integrin subunit beta 7)
- FN1 (fibronectin 1)
- ITGA2B (integrin subunit alpha 2b)
- CD47 (CD47 molecule)
- COL4A6 (collagen type IV alpha 6 chain)
- SPP1 (secreted phosphoprotein 1)
- CHAD (chondroadherin)
- COL5A2 (collagen type V alpha 2 chain)
- CD44 (CD44 molecule (IN blood group))
- COL4A4 (collagen type IV alpha 4 chain)
- GP5 (glycoprotein V platelet)
- COL11A1 (collagen type XI alpha 1 chain)
- ITGA5 (integrin subunit alpha 5)
- IBSP (integrin binding sialoprotein)
- TNXB (tenascin XB)
- COL5A3 (collagen type V alpha 3 chain)
- ITGB4 (integrin subunit beta 4)
- SV2C (synaptic vesicle glycoprotein 2C)
- LAMA1 (laminin subunit alpha 1)
- COL6A2 (collagen type VI alpha 2 chain)
- TNC (tenascin C)
- ITGA6 (integrin subunit alpha 6)
- LAMA4 (laminin subunit alpha 4)
- THBS3 (thrombospondin 3)
- TNN (tenascin N)
- LAMB2 (laminin subunit beta 2)
- LAMB3 (laminin subunit beta 3)
- THBS2 (thrombospondin 2)
- GP9 (glycoprotein IX platelet)
- LAMC2 (laminin subunit gamma 2)
- COL4A1 (collagen type IV alpha 1 chain)
- ITGA4 (integrin subunit alpha 4)
- ITGAV (integrin subunit alpha V)
- COL2A1 (collagen type II alpha 1 chain)
- HMMR (hyaluronan mediated motility receptor)

Exact source: hsa04512
